GO term: positive regulation of catalytic activity
Species: Candida albicans SC5314
Database: Gene Ontology annotations
Description: Any process that activates or increases the activity of an enzyme.
Identifier: GO:0043085
Synonyms: positive regulation of enzyme activity; up regulation of enzyme activity; up-regulation of enzyme activity; upregulation of enzyme activity
Parent terms: is a positive regulation of molecular function; is a regulation of catalytic activity
Child terms with annotated genes: positive regulation of kinase activity (1); positive regulation of hydrolase activity (3); positive regulation of ubiquitin-protein transferase activity (3)
Aspect: biological process
Evidence codes: IEA electronic annotation

Genes annotated directly (1):
- CAALFM_C105420WA (uncharacterized protein): acts upstream of or within, IEA

Further genes annotated to more specific terms (7):
GYP8 TFB3 CDC20 CDH1 BEM2 CAALFM_C304870WA TSC2
